Organism: Homo sapiens
Source: MSigDB 2026.2.Hs, WikiPathways

Members (5):
FMO1 FMO4 FMO5 FMO3 FMO2

Set: WP_CATALYTIC_CYCLE_OF_MAMMALIAN_FLAVIN_CONTAINING_MONOOXYGENASES_FMOS
Catalytic cycle of mammalian flavin containing monooxygenases FMOs
Exact source: WP688
